Organism: Homo sapiens
Source: Probes & Drugs

Targets (9):
- TSHR (thyroid stimulating hormone receptor): biochemical pActivity 4.5
- SMN1 (survival of motor neuron 1, telomeric): biochemical pActivity 4.95
- RORC (RAR related orphan receptor C): biochemical pActivity 5.22
- NPC1 (NPC intracellular cholesterol transporter 1): biochemical pActivity 5.75
- ALDH1A1 (aldehyde dehydrogenase 1 family member A1): biochemical pActivity 4.5
- RAB9A (RAB9A, member RAS oncogene family): biochemical pActivity 5.85
- KDM4E (lysine demethylase 4E): biochemical pActivity 4.55
- NPSR1 (neuropeptide S receptor 1): biochemical pActivity 4.8
- TP53 (tumor protein p53): biochemical pActivity 4.95

Compound: PD242594
